# Bladder_MyersIrvin05_18genes

Organism: Homo sapiens
Source: GeneSigDB
Tissue: Bladder
Study organism: Human
Platform: affy_U133Plus2
Source paper: PMID 16103064, Table11

Table 1. Genes that are up-regulated in cells expressing BLCA-4 compared with vector only controls

Genes (15):
- ALDH3A2 (aldehyde dehydrogenase 3 family member A2)
- CXCL1 (C-X-C motif chemokine ligand 1)
- CXCL8 (C-X-C motif chemokine ligand 8)
- FGFBP1 (fibroblast growth factor binding protein 1)
- HRK (harakiri, BCL2 interacting protein)
- IL1A (interleukin 1 alpha)
- PHLDA1 (pleckstrin homology like domain family A member 1)
- S100P (S100 calcium binding protein P)
- SAA1 (serum amyloid A1)
- SERPINB2 (serpin family B member 2)
- THBD (thrombomodulin)
- THBS1 (thrombospondin 1)
- TNFAIP3 (TNF alpha induced protein 3)
- TOP3A (DNA topoisomerase III alpha)
- VEGFA (vascular endothelial growth factor A)
